Kinase: CDK12 (cyclin dependent kinase 12)
Species: Homo sapiens
Database: KEA3, BioGRID 2021 library
Content: binding partners from BioGRID

Interacting proteins (95):
- ACAA1 (acetyl-CoA acyltransferase 1)
- ACTC1 (actin alpha cardiac muscle 1)
- ACVRL1 (activin A receptor like type 1)
- AKT2 (AKT serine/threonine kinase 2)
- ANAPC13 (anaphase promoting complex subunit 13)
- AOC3 (amine oxidase copper containing 3)
- ASCC3 (activating signal cointegrator 1 complex subunit 3)
- ATG16L1 (autophagy related 16 like 1)
- ATRX (ATRX chromatin remodeler)
- ATXN10 (ataxin 10)
- BARD1 (BRCA1 associated RING domain 1)
- BAZ1B (bromodomain adjacent to zinc finger domain 1B)
- BCLAF1 (BCL2 associated transcription factor 1)
- BRD4 (bromodomain containing 4)
- BSG (basigin (Ok blood group))
- CCNK (cyclin K)
- CDK12 (cyclin dependent kinase 12)
- CDK13 (cyclin dependent kinase 13)
- CDK20 (cyclin dependent kinase 20)
- CDK8 (cyclin dependent kinase 8)
- CDK9 (cyclin dependent kinase 9)
- CDX1 (caudal type homeobox 1)
- CHMP2A (charged multivesicular body protein 2A)
- CLK1 (CDC like kinase 1)
- DCAF15 (DDB1 and CUL4 associated factor 15)
- EGLN3 (egl-9 family hypoxia inducible factor 3)
- ELAVL1 (ELAV like RNA binding protein 1)
- ELOA (elongin A)
- ERBB2 (erb-b2 receptor tyrosine kinase 2)
- ESR1 (estrogen receptor 1)
- ESR2 (estrogen receptor 2)
- EWSR1 (EWS RNA binding protein 1)
- EXOSC2 (exosome component 2)
- FDPS (farnesyl diphosphate synthase)
- FGF8 (fibroblast growth factor 8)
- GET3 (guided entry of tail-anchored proteins factor 3, ATPase)
- GNL3L (G protein nucleolar 3 like)
- HERC2 (HECT and RLD domain containing E3 ubiquitin protein ligase 2)
- HEXIM1 (HEXIM P-TEFb complex subunit 1)
- INTS5 (integrator complex subunit 5)
- IPPK (inositol-pentakisphosphate 2-kinase)
- KSR1 (kinase suppressor of ras 1)
- LARP7 (La ribonucleoprotein 7, transcriptional regulator)
- LASP1 (LIM and SH3 protein 1)
- LEO1 (LEO1 component of Paf1/RNA polymerase II complex)
- LIAS (lipoic acid synthetase)
- MAP4K4 (mitogen-activated protein kinase kinase kinase kinase 4)
- MAX (MYC associated transcriptional regulator X)
- MED1 (mediator complex subunit 1)
- MGMT (O-6-methylguanine-DNA methyltransferase)
- MYC (MYC proto-oncogene, bHLH transcription factor)
- NTRK1 (neurotrophic receptor tyrosine kinase 1)
- OXT (oxytocin/neurophysin I prepropeptide)
- PAXIP1 (PAX interacting protein 1)
- PCGF1 (polycomb group ring finger 1)
- PIN1 (peptidylprolyl cis/trans isomerase, NIMA-interacting 1)
- PLEC (plectin)
- PLEKHA4 (pleckstrin homology domain containing A4)
- PPP1CC (protein phosphatase 1 catalytic subunit gamma)
- PPP2R1A (protein phosphatase 2 scaffold subunit Aalpha)
- PRPF4 (pre-mRNA splicing tri-snRNP complex factor PRPF4)
- PRPF40A (pre-mRNA processing factor 40A)
- PSMD1 (proteasome 26S subunit, non-ATPase 1)
- RAD18 (RAD18 E3 ubiquitin protein ligase)
- RBM39 (RNA binding motif protein 39)
- RC3H1 (ring finger and CCCH-type domains 1)
- RC3H2 (ring finger and CCCH-type domains 2)
- RNF4 (ring finger protein 4)
- RNPS1 (RNA binding protein with serine rich domain 1)
- RPL14 (ribosomal protein L14)
- RPL37A (ribosomal protein L37a)
- RPS14 (ribosomal protein S14)
- RRS1 (regulator of ribosome synthesis 1)
- SCAF4 (SR-related CTD associated factor 4)
- SLIRP-OT1 (SLIRP overlapping transcript 1)
- SNRNP70 (small nuclear ribonucleoprotein U1 subunit 70)
- SNW1 (SNW domain containing 1)
- SOX2 (SRY-box transcription factor 2)
- SRPK2 (SRSF protein kinase 2)
- SRRM2 (serine/arginine repetitive matrix 2)
- SUPT16H (SPT16 homolog, facilitates chromatin remodeling subunit)
- TBCB (tubulin folding cofactor B)
- TIMM23B (translocase of inner mitochondrial membrane 23 homolog B)
- TRIM24 (tripartite motif containing 24)
- TRIM28 (tripartite motif containing 28)
- UBR5 (ubiquitin protein ligase E3 component n-recognin 5)
- VIRMA (vir like m6A methyltransferase associated)
- VPS51 (VPS51 subunit of GARP complex)
- WDR77 (WD repeat domain 77)
- WEE1 (WEE1 G2 checkpoint kinase)
- XRCC6 (X-ray repair cross complementing 6)
- YWHAE (tyrosine 3-monooxygenase/tryptophan 5-monooxygenase activation protein epsilon)
- ZC3H18 (zinc finger CCCH-type containing 18)
- ZNF2 (zinc finger protein 2)
- ZNF606 (zinc finger protein 606)
